# KMT2B (lysine methyltransferase 2B)

Organism: Homo sapiens
Source: ChEA3 tissue library, retina
Content: genes co-expressed with the factor in samples of this tissue

Co-expressed genes (300):
STRN4, FGD1, SIN3B, CSNK1D, PRRC2A, SYMPK, WIZ, SETD1A, MAP2K7, TOP3B, LZTR1, UBA1, TMEM86B, STARD3, SAMD4B, SRC, HECTD3, SH2B1, SREBF2, CHERP, CTDNEP1, DLGAP4, KHSRP, MORC2, ANKRD52,
ZMIZ2, NUP62, TSC2, MED25, HCFC1, CRTC2, MAPK7, CHTF8, PCGF2, BCORL1, PTPN23, SAMD10, PRR12, TRIM28, CIZ1, MED12, PELP1, DOT1L, MEN1, ANKRD11, HIRA, PNKP, EPS15L1, CDK16, SF3A2,
CSNK1E, SOX12, MLLT1, PPIL2, CDC42BPB, PSME3, GRAMD1A, GGA3, ZDHHC8, KPTN, RANBP10, RNF123, UBQLN4, CARM1, EXOC7, MYO9B, SEC16A, RAI1, MED15, MAPRE1, COASY, HDAC10, TYK2, ZNF592, GMIP,
ZFAND3, PPP6R1, SELENON, VPS16, TM9SF4, PRKCSH, MARK2, ATXN2L, WIPF2, BRD4, TMUB2, STAU1, CCDC97, ANO8, SGSM3, PTOV1, PCBP1, GIT1, ZGLP1, EDC4, RAPGEF1, MED26, BAG6, ZSWIM8, TUBGCP6,
PTPN1, TRPC4AP, ZDHHC9, SF3A1, CANT1, ZMYM3, RFX1, DCAF15, MLF2, ERCC1, SF1, RAB5C, LASP1, RELA, AP3D1, VAC14, FASN, MAST3, SHKBP1, MAMLD1, RFNG, PRKD2, CCDC61, RPL28, CMIP,
MIDN, POLDIP2, PTBP1, SCAF1, ATXN7L3, BCR, ZSWIM4, YJU2B, ELAVL1, SKIC2, TAF6, CSK, ZNF512B, SEC14L1, LSS, SUGP1, DVL2, SLC38A12, SBF1, MVD, EDC3, CNOT3, SLC9A8, HM13, DMPK,
BAHD1, RAB11FIP3, HNRNPUL1, RPS16, PCED1A, DAG1, BRME1, SMPD4, ERCC2, PRPF19, RNF26, CABIN1, ARHGAP23, NEURL4, SUPT6H, FZR1, AUP1, SKI, RPL18, MGRN1, U2AF2, TCF3, KDM5C, XPO6, MTHFSD,
BCL9L, ARMC7, TBC1D10B, CIC, UBFD1, RBM10, NPEPL1, AGRN, MIEF1, AKT1S1, EMD, DLST, PCNX3, ZNF213, NPRL3, PLEKHM2, GNB2, SGSM2, RNPEPL1, NCOR2, UBE2V1, DPAGT1, CHMP1A, DHX34, ATF6B,
PSMD3, PIK3CD, RGP1, CYBC1, NME4, TEPSIN, TRAF7, VAT1, ZNF646, ARAP1, SLC9A1, MLX, NSDHL, MROH1, EIF3D, TRAF4, PNPLA6, LLGL1, SF3B4, TFE3, SNRPA, PRPF31, ZC3H7B, CCDC120, UBAP2L,
LMF2, SLC16A13, PIEZO1, DNM2, SUPT5H, FOXP4, CLASRP, PAFAH1B3, CPNE1, TRMT1, ZSWIM9, SIX5, DRG2, ZNF316, AP2B1, MCM3AP, ANKFY1, PLXNA3, AAR2, GMEB2, TMEM259, ARHGAP17, ERAL1, INTS11, PHF23,
GGT7, SLC25A1, INPPL1, DDA1, RAC1, ZNF335, GRB2, RTEL1, BAHCC1, SETD1B, SLC25A39, EEF2, FAM53C, ZBED4, DGCR2, CYB5R3, RER1, NKIRAS2, MBD1, NLGN2, UBN1, PGAP6, DOK4, EIF3C, POLR3H,
ASXL1, VARS1, UBE2Z, MEGF8, JOSD1, GANAB, TRMT2A, P4HB, BANF1, FLOT2, POM121C, R3HDM4, ZNF444, VPS9D1, REXO1, CAPN1, MAPK12, WASF2, SAMD1, FLII, CNOT12, CPSF1, EGLN2, TBCD, BCAT2
